Relations of Homo sapiens SGCB in curated interaction databases, through Pathway Commons

SGCB interacts with ADAM30 (BioGRID) [PMID 33961781]; ADAM33 (BioGRID) [PMID 32296183]; ADRA1A (IntAct/BioGRID) [PMID 28298427]; APOL3 (IntAct/BioGRID) [PMID 32296183]; ATP1B1 (BioGRID) [PMID 33961781]; ATP1B3 (BioGRID) [PMID 33961781]; ATP1B4 (BioGRID) [PMID 26939788]; B4GAT1 (BioGRID) [PMID 33961781]; BRICD5 (IntAct/BioGRID) [PMID 32296183, 33961781]; BTNL2 (BioGRID) [PMID 33961781]; CANX (BioGRID) [PMID 35271311]; CD160 (BioGRID) [PMID 33961781]; CD1A (BioGRID) [PMID 33961781]; CD1B (BioGRID) [PMID 33961781]; CD1E (BioGRID) [PMID 33961781]; CDH5 (BioGRID) [PMID 33961781]; CHRNA4 (BioGRID) [PMID 33961781]; CHRNB4 (BioGRID) [PMID 33961781]; CHRND (IntAct/BioGRID) [PMID 28514442, 33961781]; CHRNE (BioGRID) [PMID 33961781]; CLEC2B (BioGRID) [PMID 33961781]; CLEC2D (BioGRID) [PMID 33961781]; CLEC7A (IntAct/BioGRID) [PMID 32296183]; CLRN2 (BioGRID) [PMID 33961781]; CMTM5 (IntAct/BioGRID) [PMID 32296183].
SGCB interacts with CNTNAP3 (BioGRID) [PMID 33961781]; DAG1 (IntAct) [PMID 30914516]; DCT (BioGRID) [PMID 33961781]; DTNA (HPRD) [PMID 10767327]; ECEL1 (BioGRID) [PMID 33961781]; EHHADH (IntAct/BioGRID) [PMID 32296183]; ENTPD2 (BioGRID) [PMID 33961781]; FRMD5 (BioGRID) [PMID 33961781]; GAA (BioGRID) [PMID 33961781]; GLRA2 (BioGRID) [PMID 26186194, 33961781]; HLA-DPA1 (BioGRID) [PMID 33961781]; HLA-DQB1 (BioGRID) [PMID 33961781]; HLA-DRA (BioGRID) [PMID 33961781]; HLA-G (BioGRID) [PMID 33961781]; HTR2C (IntAct/BioGRID) [PMID 28298427]; HTR3A (IntAct/BioGRID) [PMID 28514442, 33961781]; HTR3C (BioGRID) [PMID 33961781]; IL5RA (BioGRID) [PMID 33961781]; IL9R (BioGRID) [PMID 33961781]; ITGAD (BioGRID) [PMID 33961781]; KCNJ10 (BioGRID) [PMID 33961781]; KLRC3 (BioGRID) [PMID 33961781]; LINGO1 (BioGRID) [PMID 33961781]; LTB4R2 (IntAct/BioGRID) [PMID 28298427]; MAL (IntAct/BioGRID) [PMID 32296183].
SGCB interacts with MGST2 (IntAct/BioGRID) [PMID 32296183]; NCEH1 (BioGRID) [PMID 33961781]; NINJ1 (IntAct/BioGRID) [PMID 32296183]; NRROS (BioGRID) [PMID 33961781]; OR1D4 (BioGRID) [PMID 33961781]; P2RX2 (BioGRID) [PMID 33961781]; PCDHA12 (BioGRID) [PMID 33961781]; PCDHA8 (BioGRID) [PMID 33961781]; PCDHB3 (BioGRID) [PMID 33961781]; PILRB (BioGRID) [PMID 33961781]; PLTP (BioGRID) [PMID 33961781]; PMP22 (IntAct) [PMID 32296183]; PSCA (BioGRID) [PMID 33961781]; PSMB10 (BioGRID) [PMID 35271311]; PTTG1IP (IntAct/BioGRID) [PMID 32296183]; SGCA (HPRD) [PMID 10767327, 10993904, 11747090]; SGCD (BioGRID/HPRD) [PMID 9864373, 10767327, 10993904, 26186194]; SGCE (HPRD) [PMID 10993904]; SGCG (HPRD) [PMID 10767327, 10993904, 12189167]; SGCZ (IntAct/BioGRID/HPRD) [PMID 12189167, 26186194, 28514442, 32296183, 33961781]; SLC22A9 (BioGRID) [PMID 33961781]; SLC52A1 (IntAct/BioGRID) [PMID 32296183]; SMIM3 (IntAct/BioGRID) [PMID 32296183]; SMIM5 (BioGRID) [PMID 33961781]; SSPN (HPRD) [PMID 10767327].
SGCB interacts with ST8SIA5 (BioGRID) [PMID 33961781]; TCTN2 (IntAct/BioGRID) [PMID 28514442, 33961781]; TGOLN2 (BioGRID) [PMID 35696571]; TMED6 (IntAct/BioGRID) [PMID 28514442, 33961781]; TMEM106A (BioGRID) [PMID 33961781]; TMEM11 (IntAct/BioGRID) [PMID 32296183]; TNF (IntAct/BioGRID) [PMID 32296183]; TNFSF11 (BioGRID) [PMID 33961781]; TNFSF14 (BioGRID) [PMID 33961781]; TRIM63 (IntAct/BioGRID) [PMID 23414517]; TSPAN17 (IntAct/BioGRID) [PMID 28514442, 33961781]; TSPAN18 (BioGRID) [PMID 33961781]; TUBA8 (BioGRID) [PMID 32296183]; ZACN (BioGRID) [PMID 26186194, 33961781].
SGCB is in a complex with DAG1 (IntAct) [PMID 14681455, 19899002, 29068540]; DMD (IntAct) [PMID 14681455, 19899002, 29068540]; DTNA (IntAct) [PMID 14681455, 19899002, 29068540]; DTNB (IntAct) [PMID 14681455, 19899002, 29068540]; SGCA (IntAct/CORUM) [PMID 10189375, 14681455, 19899002, 29068540]; SGCD (IntAct/CORUM) [PMID 10189375, 14681455, 19899002, 29068540]; SGCG (IntAct/CORUM) [PMID 10189375, 14681455, 19899002, 29068540]; SNTA1 (IntAct) [PMID 14681455, 19899002, 29068540]; SNTB1 (IntAct) [PMID 14681455, 19899002, 29068540]; SSPN (IntAct/CORUM) [PMID 10189375, 14681455, 19899002, 29068540]; UTRN (IntAct) [PMID 14681455, 19899002, 29068540].